Gene set: Signaling by FGFR in disease
Species: Homo sapiens
Database: Harmonizome dataset Reactome Pathways 2024
Link: https://reactome.org/PathwayBrowser/#/R-HSA-1226099
Set type: pathway
Association: protein-pathway associations from curated pathways
Measurement: association by literature curation

Genes (63):
- BAG4 (BAG cochaperone 4)
- BCR (BCR activator of RhoGEF and GTPase)
- CEP43 (centrosomal protein 43)
- CNTRL (centriolin)
- CPSF6 (cleavage and polyadenylation specific factor 6)
- CUX1 (cut like homeobox 1)
- ERLIN2 (ER lipid raft associated 2)
- FGF1 (fibroblast growth factor 1)
- FGF10 (fibroblast growth factor 10)
- FGF16 (fibroblast growth factor 16)
- FGF17 (fibroblast growth factor 17)
- FGF18 (fibroblast growth factor 18)
- FGF2 (fibroblast growth factor 2)
- FGF20 (fibroblast growth factor 20)
- FGF22 (fibroblast growth factor 22)
- FGF23 (fibroblast growth factor 23)
- FGF3 (fibroblast growth factor 3)
- FGF4 (fibroblast growth factor 4)
- FGF5 (fibroblast growth factor 5)
- FGF6 (fibroblast growth factor 6)
- FGF7 (fibroblast growth factor 7)
- FGF8 (fibroblast growth factor 8)
- FGF9 (fibroblast growth factor 9)
- FGFR1 (fibroblast growth factor receptor 1)
- FGFR1OP2 (FGFR1 oncogene partner 2)
- FGFR2 (fibroblast growth factor receptor 2)
- FGFR3 (fibroblast growth factor receptor 3)
- FGFR4 (fibroblast growth factor receptor 4)
- FRS2 (fibroblast growth factor receptor substrate 2)
- GAB1 (GRB2 associated binding protein 1)
- GAB2 (GRB2 associated binding protein 2)
- GRB2 (growth factor receptor bound protein 2)
- GTF2F1 (general transcription factor IIF subunit 1)
- GTF2F2 (general transcription factor IIF subunit 2)
- HRAS (HRas proto-oncogene, GTPase)
- KRAS (KRas proto-oncogene, GTPase)
- LRRFIP1 (LRR binding FLII interacting protein 1)
- MYO18A (myosin XVIIIA)
- NCBP1 (nuclear cap binding protein subunit 1)
- NCBP2 (nuclear cap binding protein subunit 2)
- NRAS (NRAS proto-oncogene, GTPase)
- PIK3CA (phosphatidylinositol-4,5-bisphosphate 3-kinase catalytic subunit alpha)
- PIK3R1 (phosphoinositide-3-kinase regulatory subunit 1)
- PLCG1 (phospholipase C gamma 1)
- POLR2A (RNA polymerase II subunit A)
- POLR2B (RNA polymerase II subunit B)
- POLR2C (RNA polymerase II subunit C)
- POLR2D (RNA polymerase II subunit D)
- POLR2E (RNA polymerase II, I and III subunit E)
- POLR2F (RNA polymerase II, I and III subunit F)
- POLR2G (RNA polymerase II subunit G)
- POLR2H (RNA polymerase II, I and III subunit H)
- POLR2I (RNA polymerase II subunit I)
- POLR2J (RNA polymerase II subunit J)
- POLR2K (RNA polymerase II, I and III subunit K)
- POLR2L (RNA polymerase II, I and III subunit L)
- SOS1 (SOS Ras/Rac guanine nucleotide exchange factor 1)
- STAT1 (signal transducer and activator of transcription 1)
- STAT3 (signal transducer and activator of transcription 3)
- STAT5A (signal transducer and activator of transcription 5A)
- STAT5B (signal transducer and activator of transcription 5B)
- TRIM24 (tripartite motif containing 24)
- ZMYM2 (zinc finger MYM-type containing 2)
